Anorectal abscess
Homo sapiens, Human Phenotype Ontology gene annotations

An abscess located at the junction of the anal canal and the rectum.

Identifier: HP:0033150
Parent terms: is a Abnormal rectum morphology; is a Abscess

Genes with this phenotype in their diseases (1):
- SRP68 (signal recognition particle 68): neutropenia, severe congenital, 10, autosomal recessive (OMIM:620534, 1/1)
